Organism: Saccharomyces cerevisiae
Source: YeastEnrichr library GO Biological Process 2018
Set type: genes annotated to a Gene Ontology biological process

Genes (18):
- CSL4 (exosome non-catalytic core subunit CSL4)
- CTR9 (Ctr9p)
- DIS3 (exosome catalytic subunit DIS3)
- NAB3 (Nab3p)
- NRD1 (Nrd1 complex RNA-binding subunit)
- PAF1 (Paf1p)
- PTI1 (cleavage polyadenylation factor subunit PTI1)
- REF2 (RNA-processing protein REF2)
- REX3 (RNA exonuclease)
- RRP40 (exosome non-catalytic core subunit RRP40)
- RRP42 (exosome non-catalytic core subunit RRP42)
- RRP43 (exosome non-catalytic core subunit RRP43)
- RRP46 (exosome non-catalytic core subunit RRP46)
- RTF1 (RNA polymerase-associated protein)
- SEN1 (DNA/RNA helicase SEN1)
- SWD2 (WD-repeat containing protein SWD2)
- TRZ1 (tRNase Z)
- YSH1 (cleavage polyadenylation factor subunit YSH1)

Gene list: ncRNA 3'-end processing (GO:0043628)
